# spermatogenic failure 58

Organism: Mus musculus
Source: Alliance of Genome Resources disease annotations
Evidence codes: IEA electronic annotation

A spermatogenic failure characterized by multiple morphologic abnormalities of the flagella and immotile or severely reduced progressive motility of sperm that has material basis in homozygous or compound heterozygous mutation in the IFT74 gene on chromosome 9p21.2.

Associated genes (1):
- Ift74 (intraflagellar transport 74): implicated via orthology, IEA based on IFT74 (Hsa)

Identifier: DOID:0112352
Synonyms: MMAF; MULTIPLE MORPHOLOGICAL ANOMALIES OF SPERM FLAGELLA; SPGF58
Parent terms: is a autosomal recessive disease; is a spermatogenic failure
